Organism: Homo sapiens
Source: ChEA3 tissue library, circulatory
Content: genes co-expressed with the factor in samples of this tissue

Co-expressed genes (300):
KCNIP4, SEPSECS, COL10A1, ZNF570, OTUD7B, CEP44, STXBP4, SYT16, ZNF780B, AVL9, ZNF225, ZNF234, ZNF252P, AKAP10, FAM120C, CPEB3, LCN15, KANSL1L, HSPBAP1, ZNF543, ZNF614, ASXL3, KIAA0825, TSPAN19, RUFY2,
CHRM5, DDX3P1, DNAH7, ERICH3, HACE1, ZNF527, ZFP3, ZNF200, RAB11FIP2, ZNF568, LRRC7, ZNF680, GDAP2, ZNF490, HAPSTR1, ZNF224, NEMP2, DNAJC24, RBAK, WNK3, DUS4L, MOSMO, ZNF674, ZYG11B, ZNF507,
C8orf44, RP11-74M13.4, ZNF418, PGGT1B, ZNF623, MAPKAPK5, AGBL3, PDE8B, TMEM260, ARIH1, RBM27, SLC10A1, CTD-2245F17.3, TCEANC, ZNF773, TUNAR, FAM106A, ZNF426, AC008132.13, ZNF451, MTERF1, ZNF557, ANKRD20A19P, GPRASP3, ZNF605,
PABIR1, DNAJB7, ZBTB34, PIK3C3, TAFA2, GARNL3, RP11-15J10.8, ZFX, MSL2, NFXL1, MGA, EXOSC6, STRN3, LATS1, ZNF566, RP11-504P24.3, EXOC8, RP11-462B18.1, ARMC8, RP11-169L17.3, TMEM192, ZNF621, SMAD4, STAM2, CCDC171,
C21orf91, CEP97, GCNT7, YOD1, AMY2B, PIAS2, ZNF850, SMAD2, NUGGC, TASOR, FSD1L, UBR2, ZNF28, AC138517.6, ANGEL2, PEG3, CD160, MTMR9, RP11-454F8.2, RAB39A, ZNF441, FMR1, ARHGAP42, TDRD3, SLC35A3,
ACAP2, HYKK, KIR3DX1, ZNF891, ZNF652, CUL5, TYW5, NHLRC2, USP45, S100PBP, CACUL1, UBR1, NAPG, ZNF419, CHIC1, GADL1, METTL15, DCHS2, ZNF788P, METTL21EP, ZNF24, MED13, INO80D, KLHL28, WHAMMP2,
PP2D1, DCAF10, RBM41, ATE1, ANKRD13C, MYO9A, DYRK1A, SLC60A2, CNTLN, AVIL, ATP6V0A2, ATAD2B, ZNF660, TNRC6B, PYGO1, UEVLD, DPY19L1P1, TAPT1, ZNF808, TTC39B, B3GAT1, DNAJB14, CROCCP3, FBXL4, ZNF549,
ZFP14, FSD2, ZNF440, EPS15, ZNF654, EPM2AIP1, ZDHHC17, PAPOLG, GYG2P1, DENND6A, TBL1XR1, ABRAXAS1, NCOA1, MCPH1, PDS5B, RP11-597D13.7, UGT1A1, MMS22L, ZNF354C, PCDHA10, ZNF529, NKPD1, HEMK2, ZNF546, E2F5,
STK33, PPM1A, TPTE2P2, RAD17P2, CARF, CCDC30, RBM12B, NBEAP1, FBXW7, PCSK2, AGO4, TOGARAM1, CREB1, CATSPERG, PRSS8, PEX13, EEF1AKMT3, C3orf70, RP11-648O15.1, RP5-1000K24.2, MYO18A, FERP1, TMEM106B, ZNF37A, ZNF626,
PTAR1, ZNF765, SEC14L6, CH507-9B2.9, ZNF493, MCM9, UBN2, HECTD2, PCDHB11, CA13, RUNDC3B, SOCS6, JAK2, ZNF639, ZNF844, PMS2CL, MDM4, ZBTB20, SHPRH, POLK, WTIP, BRWD1, FOXI2, AC069282.6, KLF11,
SLF2, RP11-307A17.2, ZNF439, RO60, MCF2L2, AC018463.4, SP100, PTCD3, ZC3H6, NADK2, LRIG2, ZNF562, ZNF665, SLC25A16, TOGARAM2, PTEN, AKAP5, PLEKHA5, CBR4, CA5B, GTPBP10, ERBIN, ZNF383, CLK4, MLH3,
MIMS1, RBMY2FP, ZNF70, TFAP4, RP11-290L1.4, GCFC2, GCA, PDE6A, ZNF91, PTCD2, ZNF333, FER, NCMAP, AGO3, FAM110B, PLA2G12A, ZNF250, RP11-428G5.7, XIAP, ATXN7, KRABD5, ILDR2, CLOCK, POU5F2, PTPN4

Transcription factor: ZNF790 (zinc finger protein 790)
